Organism: Homo sapiens
Source: Orphanet rare diseases and associated genes

Associated genes (4):
- KISS1R (KISS1 receptor): disease-causing germline mutation(s), PMID:32228714
- KISS1 (KiSS-1 metastasis suppressor): disease-causing germline mutation(s), PMID:20237166
- MKRN3 (makorin ring finger protein 3): disease-causing germline mutation(s), PMID:23738509
- DLK1 (delta like non-canonical Notch ligand 1): disease-causing germline mutation(s), PMID:30733078

Disease: Genetic central precocious puberty in male
Identifier: ORPHA:650097
Parent terms: is a Genetic central precocious puberty; is a Primary central precocious puberty in male
